Kinase: KIT (KIT proto-oncogene, receptor tyrosine kinase)
Species: Homo sapiens
Database: KEA3, The Kinase Library library
Content: substrates predicted from peptide-array kinase motifs

Predicted substrates (75):
- DDX41 (DEAD-box helicase 41)
- UMPS (uridine monophosphate synthetase)
- MRPS27 (mitochondrial ribosomal protein S27)
- ARNT (aryl hydrocarbon receptor nuclear translocator)
- ARHGAP35 (Rho GTPase activating protein 35)
- HNRNPH1 (heterogeneous nuclear ribonucleoprotein H1)
- GAB1 (GRB2 associated binding protein 1)
- TMOD3 (tropomodulin 3)
- KCNJ2 (potassium inwardly rectifying channel subfamily J member 2)
- CAT (catalase)
- NIPSNAP1 (nipsnap homolog 1)
- HNRNPF (heterogeneous nuclear ribonucleoprotein F)
- TASOR2 (transcription activation suppressor family member 2)
- NDUFS6 (NADH:ubiquinone oxidoreductase subunit S6)
- TRPV4 (transient receptor potential cation channel subfamily V member 4)
- PDGFRB (platelet derived growth factor receptor beta)
- THEMIS (thymocyte selection associated)
- LAT (linker for activation of T cells)
- IL2RB (interleukin 2 receptor subunit beta)
- ARHGEF15 (Rho guanine nucleotide exchange factor 15)
- PPP1R12A (protein phosphatase 1 regulatory subunit 12A)
- DLG3 (discs large MAGUK scaffold protein 3)
- IRS1 (insulin receptor substrate 1)
- KLC2 (kinesin light chain 2)
- FLT3 (fms related receptor tyrosine kinase 3)
- LAMTOR1 (late endosomal/lysosomal adaptor, MAPK and MTOR activator 1)
- SEC14L3 (SEC14 like lipid binding 3)
- CD33 (CD33 molecule)
- LSR (lipolysis stimulated lipoprotein receptor)
- LURAP1L (leucine rich adaptor protein 1 like)
- FDFT1 (farnesyl-diphosphate farnesyltransferase 1)
- SNCB (synuclein beta)
- BCR (BCR activator of RhoGEF and GTPase)
- NYAP2 (neuronal tyrosine-phosphorylated phosphoinositide-3-kinase adaptor 2)
- ADD2 (adducin 2)
- SRC (SRC proto-oncogene, non-receptor tyrosine kinase)
- AHNAK (AHNAK nucleoprotein)
- YES1 (YES proto-oncogene 1, Src family tyrosine kinase)
- PWP2 (PWP2 small subunit processome component)
- PDGFRA (platelet derived growth factor receptor alpha)
- IRS2 (insulin receptor substrate 2)
- RTN4 (reticulon 4)
- PLXNB1 (plexin B1)
- IRS4 (insulin receptor substrate 4)
- ELMO2 (engulfment and cell motility 2)
- CD226 (CD226 molecule)
- GAB2 (GRB2 associated binding protein 2)
- EIF3I (eukaryotic translation initiation factor 3 subunit I)
- DDR2 (discoidin domain receptor tyrosine kinase 2)
- ZFYVE16 (zinc finger FYVE-type containing 16)
- SEC14L2 (SEC14 like lipid binding 2)
- GTF2I (general transcription factor IIi)
- SUV39H2 (SUV39H2 histone lysine methyltransferase)
- N4BP3 (NEDD4 binding protein 3)
- ADRB2 (adrenoceptor beta 2)
- LYN (LYN proto-oncogene, Src family tyrosine kinase)
- ZNF169 (zinc finger protein 169)
- RIPK1 (receptor interacting serine/threonine kinase 1)
- CLK3 (CDC like kinase 3)
- ACLY (ATP citrate lyase)
- ARHGAP5 (Rho GTPase activating protein 5)
- SIPA1L1 (signal induced proliferation associated 1 like 1)
- UBAP2L (ubiquitin associated protein 2 like)
- EIF1B (eukaryotic translation initiation factor 1B)
- TUBGCP5 (tubulin gamma complex component 5)
- TRA2B (transformer 2 beta homolog)
- EIF1 (eukaryotic translation initiation factor 1)
- DAB1 (DAB adaptor protein 1)
- LSM14B (LSM family member 14B)
- PSMB4 (proteasome 20S subunit beta 4)
- ALOX5 (arachidonate 5-lipoxygenase)
- LRBA (LPS responsive beige-like anchor protein)
- PM20D2 (peptidase M20 domain containing 2)
- PTBP1 (polypyrimidine tract binding protein 1)
- EPHA7 (EPH receptor A7)
